Transcription factor: HNF1A (HNF1 homeobox A)
Species: Homo sapiens
Database: ChEA3 tissue library, all tissues
Content: genes co-expressed with the factor in samples of this tissue

Co-expressed genes (300):
GLTPD2, PRODH2, HNF4A, MST1, ASGR1, SEMA4G, SERPINF2, AGT, DUSP9, ONECUT1, SLC38A3, FGFR4, ASGR2, MST1P2, AHSG, ABCC6, F2, VIL1, MLXIPL, SLC13A5, TRIM15, PROC, FABP1, C2, APOM,
SLC39A5, G6PC1, SERPINA1, ITIH2, NR0B2, SERPIND1, AGMAT, AMBP, KLB, ABCG8, ITIH3, APOH, GJB1, HYAL1, SLC5A9, CYP4F12, HPN, TM4SF5, ABCC2, TF, EPS8L3, C2orf72, NR1H4, F7, AGFG2,
A1CF, BPIFB2, APOB, IGFBP1, NEU4, GLYCTK, FGL1, SLC26A1, RHBG, NR1I2, PTPRH, SELENOP, SP5, FTCD, BAIAP2L2, SARDH, NOTUM, SOAT2, SLC34A3, PCK2, ALB, CREB3L3, PAH, SLC51A, TMEM45B,
ENPP7, HGD, POR, C5, COL27A1, CYP2W1, C3, TMEM82, ANKS4B, C4A, F11, CES2, F10, HIGD2B, VWCE, KHK, FMO5, CFI, PIGZ, F5, CYP3A7, GPC3, SLC39A14, SMLR1, SLC13A2,
ANG, ABCC6P1, PCYT2, APOA2, CCDC183, PCSK6, SERPINA5, HKDC1, CDHR2, UGT1A9, PSKH2, GCKR, GAL3ST1, MTTP, ASL, RAB17, CIDEB, TKFC, ACY1, SLC51B, WNK4, SLC17A9, GOLT1A, ERBB3, ABCG5,
TMX2-CTNND1, USH1C, UGT2B10, NPC1L1, APOC2, SLC22A31, HGFAC, ENTPD5, ASPSCR1, ALDH4A1, CHDH, PLEKHG6, EPS8L2, LRP5, DNAJC22, ADH6, UNC93A, ANGPTL8, TMEM37, ARHGEF16, PIPOX, SLC23A1, SERPINA11, DQX1, UGT2A3,
GC, AGXT, SERPINA7, ENTPD2, AC005077.14, APOC4-APOC2, SEC16B, AGXT2, RNF128, IL22RA1, FGA, MAT1A, MST1L, HLF, RBP4, DPEP1, SLC67A1, OAF, SPIRE2, DHRS2, MOGAT2, SULT1A2, CPB2, EXOC3L4, ARSL,
APOC3, NHERF4, FGB, C4B_2, EPHX2, SLC39A4, A1BG, SLC28A1, AMN, IGF2, UGT1A1, ENTPD8, TPTE2P4, FGG, A2M, APOA5, CRYAA, HSD17B2, PRAP1, RELN, ANXA13, CDHR5, IL17RE, SNORC, MUC13,
ERICH4, PCSK9, RP11-903H12.5, SERPINA6, ZNF511-PRAP1, GPT, CAMSAP3, PLCXD1, NKD1, AKR7A3, CEACAM1, FUT6, ACBD4, CFB, CLRN3, MPST, SEC23A, MISP, PDZK1, VTN, RP13-383K5.4, CYP4F2, TMEM184A, SLC15A1, KLC4,
LCAT, MIA2, DGAT1, ORM2, GPT2, GSTT1, AFMID, SLC27A5, SLC43A1, GPX2, CCL15-CCL14, SSTR5, HPD, LIPC, PBLD, GGCX, HHLA2, PCK1, FN3K, ETFB, SERPINA10, CYP4A11, FOXA3, SLC7A9, B3GNT3,
SERPINA4, STAP2, PAQR9, ALDOB, CA5A, SERPINF1, CP, BCL2L15, RRBP1, PEX39, SMIM24, ISX, CARD10, RNF43, TMEM198, RTKN, CCL15, SAA4, MS4A10, MAN1A1, HAO1, BDH1, CDH17, PLA2G12B, MATN3,
DECR2, CCL16, SLC22A7, GMDS, THPO, TFR2, ITIH1, TST, NCMAP, ORM1, TMEM176B, RP11-404G16.2, ACSS3, ZNF446, HNMT, TRIM50, CPN1, IGSF1, CORO2A, LGALS4, TMEM141, GBA3, PECR, PLG, EHHADH
